Disease: subcortical band heterotopia
Species: Homo sapiens
Database: Rat Genome Database disease ontology annotations
Description: A congenital nervous system abnormality characterized by migration of neurons to ectopic locations in the brain where the neurons form areas that appear as band-like clusters of white tissue underneath the gray tissue of the cerebral cortex.
Identifier: DOID:0111169
Synonyms: band heterotopia; band heterotopia of brain; BH; bilateral subcortical heterotopia; DC syndrome; double cortex
Parent terms: is a congenital nervous system abnormality
Child terms with annotated genes: Subcortical Band Heterotopia, X-Linked (1)
Evidence codes: EXP inferred from experiment; IAGP association of genotype and phenotype; ISO sequence orthology; ISS sequence or structural similarity

Genes annotated directly (4):
- PAFAH1B1 (platelet activating factor acetylhydrolase 1b regulatory subunit 1): IAGP from ClinVar; IAGP from ClinVar PMID:11115846; IAGP from ClinVar PMID:14581661
- TUBA1A (tubulin alpha 1a): IAGP from ClinVar PMID:25741868
- EML1 (EMAP like 1): EXP from CTD; IAGP from ClinVar; IAGP from OMIM; 8 more
- DCX (doublecortin): IAGP PMID:10369164; IAGP from ClinVar PMID:10915612; IAGP from ClinVar PMID:11071144; 1 more
